Organism: Homo sapiens
Source: Alliance of Genome Resources disease annotations
Evidence codes: IAGP association of genotype and phenotype; IEA electronic annotation; IEP expression pattern

Associated genes (10):
- IGF2 (insulin like growth factor 2): marker, IEP PMID:20683839
- SNCA (synuclein alpha): marker, IEP PMID:9749615
- KLK6 (kallikrein related peptidase 6): implicated, IAGP PMID:12928483
- COQ2 (coenzyme Q2, polyprenyltransferase): implicated, IAGP | implicated via orthology, IEA based on COQ2 (Sce)
- FAS (Fas cell surface death receptor): marker, IEP PMID:23372841
- AMBRA1 (autophagy and beclin 1 regulator 1): marker, IEP PMID:27875637
- SLC6A6 (solute carrier family 6 member 6): marker, IEP PMID:24304186
- SLC1A1 (solute carrier family 1 member 1): marker, IEP PMID:24304186
- MT3 (metallothionein 3): marker, IEP PMID:20039155
- MIR96 (microRNA 96): marker, IEP PMID:24304186

Further genes annotated to more specific terms (13):
APTX, ATP2B3, ATXN2, ATXN2L, ATXN7, ATXN7L1, ATXN7L2, NUP62, PDE10A, TBP, TBPL1, TBPL2, VAC14

Disease: multiple system atrophy
A syndrome complex composed of three conditions which represent clinical variants of the same disease process: STRIATONIGRAL DEGENERATION; SHY-DRAGER SYNDROME; and the sporadic form of OLIVOPONTOCEREBELLAR ATROPHIES. Clinical features include autonomic, cerebellar, and basal ganglia dysfunction. Pathologic examination reveals atrophy of the basal ganglia, cerebellum, pons, and medulla, with prominent loss of autonomic neurons in the brain stem and spinal cord. (From Adams et al., Principles of Neurology, 6th ed, p1076; Baillieres Clin Neurol 1997 Apr;6(1):187-204; Med Clin North Am 1999 Mar;83(2):381-92)
Identifier: DOID:4752
Synonyms: multiple system atrophies; multiple system atrophy syndrome; multisystem atrophies; multisystem atrophy; multisystemic atrophy
Parent terms: is a synucleinopathy; is a neurodegenerative disease; is a syndrome; is a movement disease; is a basal ganglia disease; is a Primary Dysautonomias
Child terms with annotated genes: striatal degeneration 2 (1); olivopontocerebellar atrophy (10); striatonigral degeneration (2)
